APOBR (Homo sapiens): relations recorded in curated interaction databases

APOBR interacts with MAP1LC3A (IntAct/BioGRID) [PMID 35044719]; NHLRC2 (BioGRID) [PMID 30397336]; RIGI (BioGRID) [PMID 32513696].